# PMC6181582 F3

Organism: Homo sapiens
Source: Enrichr library PFOCR Pathways 2023
Set type: genes read from a pathway figure of a published paper
Resource: https://pfocr.wikipathways.org/

Genes (13):
- TH (tyrosine hydroxylase)
- POR (cytochrome p450 oxidoreductase)
- LUM (lumican)
- HRG (histidine rich glycoprotein)
- SPIC (Spi-C transcription factor)
- APOH (apolipoprotein H)
- PLTP (phospholipid transfer protein)
- APOA2 (apolipoprotein A2)
- HPSE (heparanase)
- APOB (apolipoprotein B)
- PROC (protein C, inactivator of coagulation factors Va and VIIIa)
- CD4 (CD4 molecule)
- ATRN (attractin)

Study: PMC6181582
